Organism: Homo sapiens
Source: Enrichr library Orphanet Augmented 2021
Set type: genes associated with a disease
Resource: http://www.orphadata.org/

Genes (101):
- PSAP (prosaposin)
- GNPTG (N-acetylglucosamine-1-phosphate transferase subunit gamma)
- SPNS1 (SPNS lysolipid transporter 1, lysophospholipid)
- MFSD1 (major facilitator superfamily domain containing 1)
- TGOLN2 (trans-golgi network protein 2)
- ADPGK (ADP dependent glucokinase)
- LMAN2 (lectin, mannose binding 2)
- CTSD (cathepsin D)
- GLB1L (galactosidase beta 1 like)
- CTSK (cathepsin K)
- GBA1 (glucosylceramidase beta 1)
- CTSB (cathepsin B)
- CD63 (CD63 molecule)
- TMEM219 (transmembrane protein 219)
- FUCA1 (alpha-L-fucosidase 1)
- ARSA (arylsulfatase A)
- NAGA (alpha-N-acetylgalactosaminidase)
- MESD (mesoderm development LRP chaperone)
- GUSB (glucuronidase beta)
- PIGT (phosphatidylinositol glycan anchor biosynthesis class T)
- HPS1 (HPS1 biogenesis of lysosomal organelles complex 3 subunit 1)
- CLN3 (CLN3 lysosomal/endosomal transmembrane protein, battenin)
- ANXA4 (annexin A4)
- SNX1 (sorting nexin 1)
- SPG21 (SPG21 abhydrolase domain containing, maspardin)
- NCSTN (nicastrin)
- CTSA (cathepsin A)
- COMT (catechol-O-methyltransferase)
- DNASE2 (deoxyribonuclease 2, lysosomal)
- TOM1 (target of myb1 membrane trafficking protein)
- SMPD1 (sphingomyelin phosphodiesterase 1)
- GPNMB (glycoprotein nmb)
- RAB5C (RAB5C, member RAS oncogene family)
- GALNS (galactosamine (N-acetyl)-6-sulfatase)
- ERGIC3 (ERGIC and golgi 3)
- TEX264 (testis expressed 264, ER-phagy receptor)
- MGAT1 (alpha-1,3-mannosyl-glycoprotein 2-beta-N-acetylglucosaminyltransferase)
- CHPF2 (chondroitin polymerizing factor 2)
- RNH1 (ribonuclease/angiogenin inhibitor 1)
- P3H1 (prolyl 3-hydroxylase 1)
- FTL (ferritin light chain)
- SNX17 (sorting nexin 17)
- P2RX4 (purinergic receptor P2X 4)
- MAN1B1 (mannosidase alpha class 1B member 1)
- DDOST (dolichyl-diphosphooligosaccharide--protein glycosyltransferase non-catalytic subunit)
- CLCN7 (Cl-/H+ antiporter 7)
- SIL1 (SIL1 nucleotide exchange factor)
- SLC38A10 (solute carrier family 38 member 10)
- M6PR (mannose-6-phosphate receptor, cation dependent)
- GLMP (glycosylated lysosomal membrane protein)
- SSR4 (signal sequence receptor subunit 4)
- MAN2C1 (mannosidase alpha class 2C member 1)
- HEXA (hexosaminidase subunit alpha)
- GNS (glucosamine (N-acetyl)-6-sulfatase)
- LRPAP1 (LDL receptor related protein associated protein 1)
- SUMF2 (sulfatase modifying factor 2)
- TMED9 (transmembrane p24 trafficking protein 9)
- ATP6AP1 (ATPase H+ transporting accessory protein 1)
- ATRAID (all-trans retinoic acid induced differentiation factor)
- MAN2B2 (mannosidase alpha class 2B member 2)
- ORAI3 (ORAI calcium release-activated calcium modulator 3)
- CTNS (cystinosin, lysosomal cystine transporter)
- GHDC (GH3 domain containing)
- COLGALT1 (collagen beta(1-O)galactosyltransferase 1)
- GLB1 (galactosidase beta 1)
- EDEM2 (ER degradation enhancing alpha-mannosidase like protein 2)
- HEXB (hexosaminidase subunit beta)
- TPP1 (tripeptidyl peptidase 1)
- NAGLU (N-acetyl-alpha-glucosaminidase)
- HADHB (hydroxyacyl-CoA dehydrogenase trifunctional multienzyme complex subunit beta)
- SCAMP2 (secretory carrier membrane protein 2)
- SGSH (N-sulfoglucosamine sulfohydrolase)
- OS9 (OS9 endoplasmic reticulum lectin)
- NUCB1 (nucleobindin 1)
- FUCA2 (alpha-L-fucosidase 2)
- MPV17 (mitochondrial inner membrane protein MPV17)
- RPN2 (ribophorin II)
- CYB561A3 (cytochrome b561 family member A3)
- ATP6AP2 (ATPase H+ transporting accessory protein 2)
- HM13 (histocompatibility minor 13)
- TMEM59 (transmembrane protein 59)
- PLOD3 (procollagen-lysine,2-oxoglutarate 5-dioxygenase 3)
- IL10RB (interleukin 10 receptor subunit beta)
- PEPD (peptidase D)
- GRN (granulin precursor)
- PLA2G15 (phospholipase A2 group XV)
- SLC35H1 (solute carrier family 35 member H1)
- GMPPA (GDP-mannose pyrophosphorylase A)
- SUMF1 (sulfatase modifying factor 1)
- ACP2 (acid phosphatase 2, lysosomal)
- HMGCL (3-hydroxy-3-methylglutaryl-CoA lyase)
- PLD3 (phospholipase D family member 3)
- NPC2 (NPC intracellular cholesterol transporter 2)
- SCPEP1 (serine carboxypeptidase 1)
- LAMP2 (lysosome associated membrane protein 2)
- SLC39A13 (solute carrier family 39 member 13)
- MAN2B1 (mannosidase alpha class 2B member 1)
- DRAM1 (DNA damage regulated autophagy modulator 1)
- SLC17A5 (solute carrier family 17 member 5)
- SQSTM1 (sequestosome 1)
- NEU1 (neuraminidase 1)

Gene set: Tay-Sachs disease, B variant, adult form ORPHA:309192
